RPS6KA3 (ribosomal protein S6 kinase A3)
Homo sapiens, KEA3, PhosphoNetworks.rawKSI library

Content: substrates found on protein microarrays (PhosphoNetworks)

Substrates (23):
ABI2, ASAP3, CNOT10, CSRP3, EIF2AK2, EIF4B, EXOSC7, EZH1, HLCS, MTA1, MYRF, NEUROD1, OTUD7B, PLG, POP7, PPP2R1A, PRKACB, RBM17, RPA2, RSBN1, SOX10, TOX, WDR45B
